Organism: Homo sapiens
Source: Probes & Drugs

Targets (32):
- FGFR3 (fibroblast growth factor receptor 3): inhibitor; biochemical pActivity 9.0; cellular pActivity 7.67
- SMO (smoothened, frizzled class receptor): biochemical pActivity 7.33
- JAK2 (Janus kinase 2): cellular pActivity 5.54
- SRC (SRC proto-oncogene, non-receptor tyrosine kinase): cellular pActivity 5.53
- MST1R (macrophage stimulating 1 receptor): cellular pActivity 5.54
- FLT4 (fms related receptor tyrosine kinase 4): cellular pActivity 5.68
- ROS1 (ROS proto-oncogene 1, receptor tyrosine kinase): cellular pActivity 5.49
- ABL1 (ABL proto-oncogene 1, non-receptor tyrosine kinase): biochemical pActivity 5.64
- TEK (TEK receptor tyrosine kinase): cellular pActivity 5.69
- BCR (BCR activator of RhoGEF and GTPase): cellular pActivity 5.66
- YES1 (YES proto-oncogene 1, Src family tyrosine kinase): biochemical pActivity 5.96
- SYK (spleen associated tyrosine kinase): cellular pActivity 5.27
- MET (MET proto-oncogene, receptor tyrosine kinase): cellular pActivity 5.52
- FLT3 (fms related receptor tyrosine kinase 3): cellular pActivity 5.49
- LYN (LYN proto-oncogene, Src family tyrosine kinase): biochemical pActivity 6.52; cellular pActivity 5.52
- EPHB1 (EPH receptor B1): cellular pActivity 5.52
- ALK (ALK receptor tyrosine kinase): cellular pActivity 5.51
- INSR (insulin receptor): cellular pActivity 5.47
- RET (ret proto-oncogene): cellular pActivity 5.47
- LCK (LCK proto-oncogene, Src family tyrosine kinase): biochemical pActivity 5.6; cellular pActivity 5.61
- PDGFRA (platelet derived growth factor receptor alpha): cellular pActivity 5.57
- TYK2 (tyrosine kinase 2): cellular pActivity 5.48
- FGFR1 (fibroblast growth factor receptor 1): inhibitor; drug target
- BMX (BMX non-receptor tyrosine kinase): cellular pActivity 5.47
- NTRK2 (neurotrophic receptor tyrosine kinase 2): cellular pActivity 5.5
- KIT (KIT proto-oncogene, receptor tyrosine kinase): biochemical pActivity 6.12; cellular pActivity 5.6
- BRAF (B-Raf proto-oncogene, serine/threonine kinase): cellular pActivity 5.38
- FGFR2 (fibroblast growth factor receptor 2): inhibitor; biochemical pActivity 8.85; cellular pActivity 7.67
- KDR (kinase insert domain receptor): inhibitor; biochemical pActivity 6.74; cellular pActivity 5.94
- FGFR4 (fibroblast growth factor receptor 4): inhibitor; biochemical pActivity 7.22; cellular pActivity 7.19
- FYN (FYN proto-oncogene, Src family tyrosine kinase): biochemical pActivity 5.72
- FLT1 (fms related receptor tyrosine kinase 1): cellular pActivity 5.82

Compound: INFIGRATINIB
